# cytochrome-c oxidase deficiency disease

Organism: Danio rerio
Source: Alliance of Genome Resources disease annotations
Evidence codes: IEA electronic annotation

A mitochondrial metabolism disease that is characterized by deficiency of cytochrome c oxidase, myopathy, hepatomegaly, hypertrophic cardiomyopathy, lactic acidosis, and Leigh syndrome, and is caused by mutations related to oxidative phosphorylation.

Associated genes (18):
- cox5aa (cytochrome c oxidase subunit 5Aa): implicated via orthology, IEA based on COX5A (Dme)
- cox4i2 (cytochrome c oxidase subunit 4I2): implicated via orthology, IEA based on COX4 (Dme)
- cox4i1 (cytochrome c oxidase subunit 4I1): implicated via orthology, IEA based on COX4 (Dme)
- mt-co1 (cytochrome c oxidase I, mitochondrial): implicated via orthology, IEA based on mt:CoI (Dme)
- sco1 (synthesis of cytochrome C oxidase 1): implicated via orthology, IEA based on SCO1 (Hsa), Sco1 (Mmu)
- coa6 (cytochrome c oxidase assembly factor 6): implicated via orthology, IEA based on COA6 (Sce)
- cox18 (cytochrome c oxidase assembly factor COX18): implicated via orthology, IEA based on COX18 (Hsa)
- sco2 (synthesis of cytochrome C oxidase 2): implicated via orthology, IEA based on SCO2 (Hsa), Sco2 (Mmu), Scox (Dme)
- cep89 (centrosomal protein 89): implicated via orthology, IEA based on Cep89 (Dme)
- cox6a1 (cytochrome c oxidase subunit 6A1): implicated via orthology, IEA based on levy (Dme)
- cox5ba (cytochrome c oxidase subunit 5Ba): implicated via orthology, IEA based on COX5B (Dme)
- cox5b2 (cytochrome c oxidase subunit 5B2): implicated via orthology, IEA based on COX5B (Dme)
- cox6a2 (cytochrome c oxidase subunit 6A2): implicated via orthology, IEA based on levy (Dme)
- cox4i1l (cytochrome c oxidase subunit 4I1, like): implicated via orthology, IEA based on COX4 (Dme)
- cox7a2l (cytochrome c oxidase subunit 7A2 like): implicated via orthology, IEA based on COX7A (Dme)
- cox5bb (cytochrome c oxidase subunit 5Bb): implicated via orthology, IEA based on COX5B (Dme)
- cox7a1 (cytochrome c oxidase subunit 7A1): implicated via orthology, IEA based on COX7A (Dme)
- trmt5 (tRNA methyltransferase 5): implicated via orthology, IEA based on TRM5 (Sce)

Further genes annotated to more specific terms (38):
- cox20 (cytochrome c oxidase assembly factor COX20)
- coa3a (cytochrome C oxidase assembly factor 3a)
- mt-nd6 (NADH dehydrogenase 6, mitochondrial)
- cox15 (cytochrome c oxidase assembly factor COX15)
- lrpprc (leucine-rich pentatricopeptide repeat containing)
- cox5ab (cytochrome c oxidase subunit 5Ab)
- sdha (succinate dehydrogenase complex, subunit A, flavoprotein (Fp))
- mt-nd1 (NADH dehydrogenase 1, mitochondrial)
- ndufs2 (NADH:ubiquinone oxidoreductase core subunit S2)
- ndufs4 (NADH:ubiquinone oxidoreductase subunit S4)
- coxfa4b (cytochrome c oxidase associated subunit FA4 b)
- coa5 (cytochrome C oxidase assembly factor 5)
- surf1 (SURF1 cytochrome c oxidase assembly factor)
- taco1 (translational activator of mitochondrially encoded cytochrome c oxidase I)
- cox8a (cytochrome c oxidase subunit 8A)
- parla (presenilin associated, rhomboid-like a)
- cox16 (cytochrome c oxidase assembly factor COX16)
- pet100 (PET100 cytochrome c oxidase chaperone)
- parlb (presenilin associated, rhomboid-like b)
- mt-atp6 (ATP synthase 6, mitochondrial)
- atp5po (ATP synthase peripheral stalk subunit OSCP)
- cox11 (cytochrome c oxidase copper chaperone COX11)
- lipt1 (lipoyltransferase 1)
- cox6b1 (cytochrome c oxidase subunit 6B1)
- ucp2 (uncoupling protein 2)
- sdhc (succinate dehydrogenase complex, subunit C, integral membrane protein)
- sod2 (superoxide dismutase 2, mitochondrial)
- mt-nd5 (NADH dehydrogenase 5, mitochondrial)
- cox10 (cytochrome c oxidase assembly factor heme A:farnesyltransferase COX10)
- mt-nd3 (NADH dehydrogenase 3, mitochondrial)
- coxfa4a (cytochrome c oxidase associated subunit FA4 a)
- coa3b (cytochrome C oxidase assembly factor 3b)
- echs1 (enoyl-CoA hydratase, short chain 1)
- ndufs8a (NADH:ubiquinone oxidoreductase core subunit S8a)
- ndufs8b (NADH:ubiquinone oxidoreductase core subunit S8b)
- cox14 (cytochrome c oxidase assembly factor COX14)
- coa8 (cytochrome c oxidase assembly factor 8)
- serac1 (serine active site containing 1)

Identifier: DOID:3762
Synonyms: complex IV deficiencies; complex IV deficiency; Cox Deficiencies; Cox Deficiency; cytochrome-c oxidase deficiencies; cytochrome-c oxidase deficiency
Parent terms: is a mitochondrial metabolism disease
Child terms with annotated genes: COX deficiency, infantile mitochondrial myopathy (4); mitochondrial complex IV deficiency nuclear type 23 (1); COX deficiency, benign infantile mitochondrial myopathy (21); Leigh disease (22)
